Organism: Mus musculus
Source: miRecords validated targets

Validated targets (6):
- Nelfa (negative elongation factor complex member A, Whsc2): PMID 17468766
- Nfatc4 (nuclear factor of activated T cells, cytoplasmic, calcineurin dependent 4): PMID 20173049
- Srf (serum response factor): PMID 16380711
- Cdc42 (cell division cycle 42): PMID 17468766
- Rhoa (ras homolog family member A): PMID 17468766; PMID 19644046
- Runx2 (runt related transcription factor 2): PMID 18784367, 21628588

microRNA: mmu-miR-133a
